Organism: Bos taurus
Source: Gene Ontology annotations
Aspect: biological process
Evidence codes: ISS sequence or structural similarity

Genes annotated directly (1):
- KIT (KIT proto-oncogene, receptor tyrosine kinase): involved in, ISS

GO term: melanocyte migration
The orderly movement of melanocytes from one site to another, often during the development of a multicellular organism. A melanocyte is a pigment cell derived from the neural crest. It contains melanin-filled pigment granules, which give a brown to black appearance.
Identifier: GO:0097324
Parent terms: is a epithelial cell migration
